GO term: positive regulation of prostaglandin secretion
Species: Homo sapiens
Database: Gene Ontology annotations
Description: Any process that activates or increases the frequency, rate or extent of the regulated release of a prostaglandin from a cell.
Identifier: GO:0032308
Synonyms: up regulation of prostaglandin secretion; up-regulation of prostaglandin secretion; upregulation of prostaglandin secretion
Parent terms: is a positive regulation of icosanoid secretion; is a regulation of prostaglandin secretion; is a positive regulation of secretion by cell
Regulates: positively regulates prostaglandin secretion
Child terms with annotated genes: positive regulation of fever generation by positive regulation of prostaglandin secretion (2)
Aspect: biological process
Evidence codes: IEA electronic annotation; IMP mutant phenotype; ISS sequence or structural similarity; NAS non-traceable author statement

Genes annotated directly (6):
- PLA2G10 (phospholipase A2 group X): involved in, IMP PMID:18511424
- P2RX4 (purinergic receptor P2X 4): involved in, NAS PMID:10899068
- OXT (oxytocin/neurophysin I prepropeptide): involved in, IEA
- EDN1 (endothelin 1): involved in, IEA
- IL1B (interleukin 1 beta): involved in, ISS; IEA
- MIF (macrophage migration inhibitory factor): involved in, IEA

Further genes annotated to more specific terms (2):
- TNFSF11 (TNF superfamily member 11)
- TNFRSF11A (TNF receptor superfamily member 11a)
